# blood vessel endothelial cell migration

Organism: Danio rerio
Source: Gene Ontology annotations
Aspect: biological process
Evidence codes: IGI genetic interaction; IMP mutant phenotype

The orderly movement of an endothelial cell into the extracellular matrix in order to form new blood vessels during angiogenesis.

Genes annotated directly (8):
- thsd7aa (thrombospondin, type I, domain containing 7Aa): acts upstream of or within, IMP PMID:21520329
- sema3d (sema domain, immunoglobulin domain (Ig), short basic domain, secreted, (semaphorin) 3D): acts upstream of or within, IMP PMID:27799363
- sphk1 (sphingosine kinase 1): acts upstream of or within, IGI with sphk1 PMID:28775072; IGI with lmo2 PMID:28775072; IMP PMID:28775072
- plekhg5a (pleckstrin homology domain containing, family G (with RhoGef domain) member 5a): acts upstream of or within, IGI with ZFIN:ZDB-MRPHLNO-090817-3, ZFIN:ZDB-MRPHLNO-090908-5 PMID:18824598; IMP PMID:18824598
- amot (angiomotin): acts upstream of or within, IMP PMID:17699752; IGI with ZFIN:ZDB-MRPHLNO-070906-14, ZFIN:ZDB-MRPHLNO-090908-5 PMID:18824598; IMP PMID:18824598
- plekhg5b (pleckstrin homology domain containing, family G (with RhoGef domain) member 5b): acts upstream of or within, IGI with ZFIN:ZDB-MRPHLNO-070906-14, ZFIN:ZDB-MRPHLNO-090908-5 PMID:18824598; IGI with ZFIN:ZDB-MRPHLNO-090817-3, ZFIN:ZDB-MRPHLNO-090908-5 PMID:18824598; IMP PMID:18824598
- cald1b (caldesmon 1b): acts upstream of or within, IMP PMID:18980955
- acvrl1 (activin A receptor like type 1): acts upstream of or within, IMP PMID:27287800

Further genes annotated to more specific terms (6):
fn1a, arfgef2, sirt1, ccbe1, efnb2a, srfa

Identifier: GO:0043534
Parent terms: is a endothelial cell migration
Child terms with annotated genes: cell migration involved in sprouting angiogenesis (5); venous endothelial cell migration involved in lymph vessel development (1)
